Organism: Homo sapiens
Source: Harmonizome dataset GTEx Tissue-Specific Aging Signatures
Set type: tissue sample
Association: gene-tissue sample associations by differential expression of gene across tissue samples
Measurement: gene expression by RNA-seq

Increased expression (2):
PLAG1, LMO3

Set: GTEx Ovary 20-29 vs 40-49
aging signature described by "GTEx [Tissue] [Background Age] vs [Sample Age]" (Genotype Tissue Expression)
